Organism: Rattus norvegicus
Source: Alliance of Genome Resources disease annotations
Evidence codes: IEA electronic annotation

Associated genes (1):
- Tacr3 (tachykinin receptor 3): implicated via orthology, IEA based on TACR3 (Hsa), Tacr3 (Mmu)

Disease: hypogonadotropic hypogonadism 11 with or without anosmia
A hypogonadotropic hypogonadism that has material basis in homozygous mutation in the TACR3 gene on chromosome 4q24.
Identifier: DOID:0090071
Synonyms: HH11; TACR3-related condition
Parent terms: is a autosomal recessive disease; is a hypogonadotropic hypogonadism; is a Olfaction Disorders
